PMC8528132-spectrum01018-21 Supp 1 Seq6.Xlsx-Immune Related Up-Regulated-Gene Symbol
Homo sapiens, Enrichr library Rummagene signatures

Study: PMC8528132
Set type: gene sets mined from supplementary tables of open-access papers
Resource: https://rummagene.com/

Labelled up (68):
ADGRE2, ADGRE5, ANKRD1, ANXA1, AQP3, AQP9, BCL2A1, BMP6, CCDC86, CCL24, CCR7, CD276, CEBPB, CLCF1, CSF1, CTPS1, CTSL, CTSV, DDX21, DYRK3, ELOC, EMILIN1, ENO1, FABP5, FABP5P3,
FAM20A, FZD4, GAL, GEM, HMGA1, HSD3B7, HSP90AA1, HSP90AA4P, HSP90AB1, HSP90AB3P, HSPA9, HSPD1, IL7R, ILF2, ITGA5, ITGB3, JUN, KCNN4, KLF10, KREMEN1, LAMP3, LETM1, LIMK1, MAPK13, MMP14,
MMP9, NR1H3, OTUD7B, PDPN, PKD2, PPARG, PSMD14, PUS7, RAN, RGS1, SLC9B2, TCP1, TGM2, TNFRSF12A, TNFRSF18, TNFSF14, TNIP2, VDAC1
